# hypoventilation

Organism: Homo sapiens
Source: Harmonizome dataset HPO Gene-Disease Associations
Set type: phenotype
Association: gene-phenotype associations by mapping disease genes to disease phenotypes
Measurement: association by data aggregation

A reduction in the amount of air transported into the pulmonary alveoli by breathing, leading to hypercapnia (increase in the partial pressure of carbon dioxide). (Human Phenotype Ontology, HP_0002791)

Genes (18):
- RET (ret proto-oncogene)
- FKRP (fukutin related protein)
- GDNF (glial cell derived neurotrophic factor)
- COL6A1 (collagen type VI alpha 1 chain)
- MOGS (mannosyl-oligosaccharide glucosidase)
- EDN3 (endothelin 3)
- SLC52A3 (solute carrier family 52 member 3)
- SELENON (selenoprotein N)
- DMD (dystrophin)
- DCTN1 (dynactin subunit 1)
- MECP2 (methyl-CpG binding protein 2)
- PHOX2B (paired like homeobox 2B)
- COL6A2 (collagen type VI alpha 2 chain)
- BDNF (brain derived neurotrophic factor)
- NDN (necdin, MAGE family member)
- ASCL1 (achaete-scute family bHLH transcription factor 1)
- COL6A3 (collagen type VI alpha 3 chain)
- SNRPN (small nuclear ribonucleoprotein polypeptide N)

Link: http://compbio.charite.de/hpoweb/showterm?id=HP:0002791
